Organism: Gallus gallus
Source: miRDB v6.0
Method: targets predicted by MirTarget, scored from 50 to 100; a score above 80 is most likely real

Predicted targets, score 80 to 90 (2):
- IGDCC3 (immunoglobulin superfamily DCC subclass member 3)
- TJP1 (tight junction protein 1)

Transcript models since retired from RefSeq, score 80 or more (6):
- XM_015278444
- XM_015278981
- XM_015278977
- XM_015278979
- XM_004949382
- XM_015278976

microRNA: gga-miR-1578
